# PD170528

Organism: Homo sapiens
Source: Probes & Drugs

Targets (9):
- ELANE (elastase, neutrophil expressed): biochemical pActivity 5.8
- F10 (coagulation factor X): cellular pActivity 5.3
- F2 (coagulation factor II, thrombin): cellular pActivity 5.7
- KLK14 (kallikrein related peptidase 14): cellular pActivity 6.5
- KLK5 (kallikrein related peptidase 5): covalent; biochemical pActivity 8.5; cellular pActivity 8.5
- KLK8 (kallikrein related peptidase 8): cellular pActivity 6.5
- KLKB1 (kallikrein B1): cellular pActivity 7.1
- PLAU (plasminogen activator, urokinase): cellular pActivity 4.1
- ST14 (ST14 transmembrane serine protease matriptase): biochemical pActivity 5.0
